Organism: Homo sapiens
Source: Harmonizome dataset DISEASES Text-mining Gene-Disease Association Evidence Scores
Set type: disease
Association: gene-disease associations from automated text-mining of biomedical literature
Measurement: association by text-mining

Genes (19):
- FZD4 (frizzled class receptor 4)
- COX5A (cytochrome c oxidase subunit 5A)
- NDP (norrin cystine knot growth factor NDP)
- RB1 (RB transcriptional corepressor 1)
- ESCO2 (establishment of sister chromatid cohesion N-acetyltransferase 2)
- IKBKG (inhibitor of nuclear factor kappa B kinase regulatory subunit gamma)
- LIFR (LIF receptor subunit alpha)
- ESD (esterase D)
- TPT1 (tumor protein, translationally-controlled 1)
- PER3 (period circadian regulator 3)
- TES (testin LIM domain protein)
- RBP3 (retinol binding protein 3)
- CD99 (CD99 molecule (Xg blood group))
- LRP5 (LDL receptor related protein 5)
- FLNA (filamin A)
- SAG (S-antigen visual arrestin)
- PER2 (period circadian regulator 2)
- PER1 (period circadian regulator 1)
- ENO2 (enolase 2)

Gene list: leukocoria
